Organism: Mus musculus
Source: RegNetwork

Targets (9):
- Dmap1 (DNA methyltransferase 1-associated protein 1)
- Ep300 (E1A binding protein p300)
- Ep400 (E1A binding protein p400)
- Kat5 (K(lysine) acetyltransferase 5)
- Myc (Myc proto-oncogene, bHLH transcription factor)
- Rnf2 (ring finger protein 2)
- Srf (serum response factor)
- Tfdp1 (transcription factor Dp 1)
- Trim27 (tripartite motif-containing 27)

Regulator: Epc1 (enhancer of polycomb homolog 1)
